Gene set: PMC5382464 F1
Species: Homo sapiens
Database: Enrichr library PFOCR Pathways 2023
Study: PMC5382464
Set type: genes read from a pathway figure of a published paper
Resource: https://pfocr.wikipathways.org/

Genes (19):
ATG12, ATM, BNIP3, CDK2, EGF, EGFR, G6PC1, IL7R, INS, INS2, INSR, MDM2, NLK, PTEN, SKP2, SMAD3, SMAD4, STAT3, USP7
